Organism: Macaca mulatta
Source: Gene Ontology annotations
Aspect: biological process
Evidence codes: IEA electronic annotation

Genes annotated directly (2):
- PEX14 (peroxisomal biogenesis factor 14): involved in, IEA
- PEX5 (peroxisomal biogenesis factor 5): involved in, IEA

GO term: protein import into peroxisome matrix, substrate release
The process by which the cargo protein is released into the peroxisomal matrix, following translocation across the membrane.
Identifier: GO:0044721
Parent terms: is a protein-containing complex disassembly; part of protein import into peroxisome matrix
